galactokinase deficiency
Homo sapiens, Harmonizome dataset DISEASES Text-mining Gene-Disease Association Evidence Scores

A galactosemia that involves an accumulation of galactose and galactitol secondary to the decreased conversion of galactose to galactose-1-phosphate by galactokinase. (Human Disease Ontology, DOID_14695)

Set type: disease
Association: gene-disease associations from automated text-mining of biomedical literature
Measurement: association by text-mining

Genes (13):
- GALK1 (galactokinase 1)
- GALT (galactose-1-phosphate uridylyltransferase)
- LGALS1 (galectin 1)
- GALK2 (galactokinase 2)
- GALE (UDP-galactose-4-epimerase)
- MVK (mevalonate kinase)
- SORD (sorbitol dehydrogenase)
- MGMT (O-6-methylguanine-DNA methyltransferase)
- SP1 (Sp1 transcription factor)
- CYGB (cytoglobin)
- ABCC8 (ATP binding cassette subfamily C member 8)
- SLC2A1 (solute carrier family 2 member 1)
- AKR1B1 (aldo-keto reductase family 1 member B)
